Angina unstable
Homo sapiens, miEAA, MNDR precursor

microRNAs (408):
hsa-let-7c, hsa-let-7d, hsa-let-7e, hsa-let-7g, hsa-let-7i, hsa-mir-100, hsa-mir-106a, hsa-mir-106b, hsa-mir-107, hsa-mir-10a, hsa-mir-10b, hsa-mir-1179, hsa-mir-1180, hsa-mir-1181, hsa-mir-1183, hsa-mir-1202, hsa-mir-1207, hsa-mir-122, hsa-mir-1224, hsa-mir-1227, hsa-mir-1228, hsa-mir-1229, hsa-mir-1231, hsa-mir-1234, hsa-mir-1236,
hsa-mir-1245a, hsa-mir-1245b, hsa-mir-1246, hsa-mir-1247, hsa-mir-1249, hsa-mir-1256, hsa-mir-1258, hsa-mir-125a, hsa-mir-126, hsa-mir-1260a, hsa-mir-1266, hsa-mir-127, hsa-mir-1271, hsa-mir-1273c, hsa-mir-1275, hsa-mir-1286, hsa-mir-1287, hsa-mir-1290, hsa-mir-1293, hsa-mir-1296, hsa-mir-1297, hsa-mir-1299, hsa-mir-1301, hsa-mir-1303, hsa-mir-1305,
hsa-mir-130a, hsa-mir-130b, hsa-mir-132, hsa-mir-1322, hsa-mir-1323, hsa-mir-133b, hsa-mir-134, hsa-mir-135b, hsa-mir-136, hsa-mir-139, hsa-mir-140, hsa-mir-141, hsa-mir-142, hsa-mir-143, hsa-mir-144, hsa-mir-145, hsa-mir-1469, hsa-mir-146a, hsa-mir-146b, hsa-mir-1471, hsa-mir-147a, hsa-mir-147b, hsa-mir-148a, hsa-mir-148b, hsa-mir-149,
hsa-mir-150, hsa-mir-151a, hsa-mir-151b, hsa-mir-152, hsa-mir-154, hsa-mir-155, hsa-mir-15a, hsa-mir-15b, hsa-mir-17, hsa-mir-181c, hsa-mir-181d, hsa-mir-182, hsa-mir-1827, hsa-mir-183, hsa-mir-185, hsa-mir-186, hsa-mir-187, hsa-mir-188, hsa-mir-18a, hsa-mir-18b, hsa-mir-1909, hsa-mir-190a, hsa-mir-190b, hsa-mir-191, hsa-mir-1915,
hsa-mir-192, hsa-mir-193a, hsa-mir-193b, hsa-mir-195, hsa-mir-196b, hsa-mir-197, hsa-mir-198, hsa-mir-199b, hsa-mir-19a, hsa-mir-200a, hsa-mir-200b, hsa-mir-200c, hsa-mir-202, hsa-mir-204, hsa-mir-205, hsa-mir-208a, hsa-mir-208b, hsa-mir-20b, hsa-mir-21, hsa-mir-211, hsa-mir-2110, hsa-mir-212, hsa-mir-214, hsa-mir-215, hsa-mir-216a,
hsa-mir-216b, hsa-mir-217, hsa-mir-22, hsa-mir-221, hsa-mir-222, hsa-mir-223, hsa-mir-224, hsa-mir-2355, hsa-mir-23a, hsa-mir-23b, hsa-mir-25, hsa-mir-26b, hsa-mir-27a, hsa-mir-27b, hsa-mir-28, hsa-mir-2861, hsa-mir-296, hsa-mir-297, hsa-mir-298, hsa-mir-299, hsa-mir-29a, hsa-mir-29c, hsa-mir-300, hsa-mir-301a, hsa-mir-301b,
hsa-mir-302a, hsa-mir-302b, hsa-mir-302c, hsa-mir-302d, hsa-mir-302e, hsa-mir-302f, hsa-mir-30a, hsa-mir-30b, hsa-mir-30d, hsa-mir-30e, hsa-mir-31, hsa-mir-3148, hsa-mir-3151, hsa-mir-3163, hsa-mir-3186, hsa-mir-3196, hsa-mir-32, hsa-mir-320a, hsa-mir-320e, hsa-mir-323a, hsa-mir-323b, hsa-mir-324, hsa-mir-325, hsa-mir-326, hsa-mir-328,
hsa-mir-330, hsa-mir-331, hsa-mir-335, hsa-mir-337, hsa-mir-338, hsa-mir-339, hsa-mir-33a, hsa-mir-33b, hsa-mir-340, hsa-mir-342, hsa-mir-345, hsa-mir-346, hsa-mir-34a, hsa-mir-34b, hsa-mir-34c, hsa-mir-361, hsa-mir-362, hsa-mir-363, hsa-mir-365a, hsa-mir-365b, hsa-mir-367, hsa-mir-369, hsa-mir-370, hsa-mir-371a, hsa-mir-372,
hsa-mir-373, hsa-mir-374a, hsa-mir-374b, hsa-mir-375, hsa-mir-376b, hsa-mir-376c, hsa-mir-377, hsa-mir-378a, hsa-mir-378b, hsa-mir-378c, hsa-mir-378e, hsa-mir-378f, hsa-mir-378g, hsa-mir-378h, hsa-mir-378i, hsa-mir-379, hsa-mir-381, hsa-mir-382, hsa-mir-383, hsa-mir-384, hsa-mir-3940, hsa-mir-409, hsa-mir-410, hsa-mir-411, hsa-mir-421,
hsa-mir-422a, hsa-mir-423, hsa-mir-424, hsa-mir-425, hsa-mir-4257, hsa-mir-429, hsa-mir-4306, hsa-mir-431, hsa-mir-432, hsa-mir-433, hsa-mir-448, hsa-mir-449a, hsa-mir-449b, hsa-mir-449c, hsa-mir-450b, hsa-mir-451a, hsa-mir-451b, hsa-mir-452, hsa-mir-454, hsa-mir-455, hsa-mir-483, hsa-mir-484, hsa-mir-485, hsa-mir-487a, hsa-mir-487b,
hsa-mir-488, hsa-mir-489, hsa-mir-490, hsa-mir-491, hsa-mir-492, hsa-mir-493, hsa-mir-494, hsa-mir-495, hsa-mir-497, hsa-mir-498, hsa-mir-499b, hsa-mir-500a, hsa-mir-500b, hsa-mir-501, hsa-mir-502, hsa-mir-503, hsa-mir-504, hsa-mir-505, hsa-mir-506, hsa-mir-507, hsa-mir-508, hsa-mir-510, hsa-mir-511, hsa-mir-513b, hsa-mir-513c,
hsa-mir-517a, hsa-mir-517c, hsa-mir-518b, hsa-mir-518c, hsa-mir-518e, hsa-mir-518f, hsa-mir-519b, hsa-mir-519c, hsa-mir-519d, hsa-mir-519e, hsa-mir-520a, hsa-mir-520b, hsa-mir-520c, hsa-mir-520d, hsa-mir-520e, hsa-mir-520f, hsa-mir-520g, hsa-mir-520h, hsa-mir-522, hsa-mir-523, hsa-mir-524, hsa-mir-525, hsa-mir-526b, hsa-mir-527, hsa-mir-532,
hsa-mir-539, hsa-mir-542, hsa-mir-544a, hsa-mir-544b, hsa-mir-545, hsa-mir-548b, hsa-mir-548c, hsa-mir-551a, hsa-mir-552, hsa-mir-557, hsa-mir-561, hsa-mir-564, hsa-mir-567, hsa-mir-569, hsa-mir-570, hsa-mir-571, hsa-mir-572, hsa-mir-574, hsa-mir-575, hsa-mir-577, hsa-mir-582, hsa-mir-583, hsa-mir-584, hsa-mir-589, hsa-mir-590,
hsa-mir-591, hsa-mir-592, hsa-mir-593, hsa-mir-595, hsa-mir-596, hsa-mir-598, hsa-mir-599, hsa-mir-600, hsa-mir-601, hsa-mir-602, hsa-mir-603, hsa-mir-605, hsa-mir-608, hsa-mir-610, hsa-mir-611, hsa-mir-612, hsa-mir-614, hsa-mir-615, hsa-mir-616, hsa-mir-617, hsa-mir-619, hsa-mir-621, hsa-mir-622, hsa-mir-624, hsa-mir-625,
hsa-mir-627, hsa-mir-628, hsa-mir-629, hsa-mir-630, hsa-mir-632, hsa-mir-633, hsa-mir-635, hsa-mir-636, hsa-mir-637, hsa-mir-638, hsa-mir-640, hsa-mir-641, hsa-mir-642a, hsa-mir-642b, hsa-mir-646, hsa-mir-647, hsa-mir-648, hsa-mir-650, hsa-mir-652, hsa-mir-654, hsa-mir-655, hsa-mir-657, hsa-mir-658, hsa-mir-659, hsa-mir-660,
hsa-mir-661, hsa-mir-662, hsa-mir-663a, hsa-mir-663b, hsa-mir-668, hsa-mir-671, hsa-mir-675, hsa-mir-708, hsa-mir-711, hsa-mir-718, hsa-mir-744, hsa-mir-758, hsa-mir-760, hsa-mir-765, hsa-mir-766, hsa-mir-767, hsa-mir-769, hsa-mir-873, hsa-mir-874, hsa-mir-885, hsa-mir-922, hsa-mir-92b, hsa-mir-93, hsa-mir-933, hsa-mir-935,
hsa-mir-938, hsa-mir-942, hsa-mir-944, hsa-mir-95, hsa-mir-96, hsa-mir-98, hsa-mir-99a, hsa-mir-99b
